# sensory neuron axon guidance

Organism: Canis lupus familiaris
Source: Gene Ontology annotations
Aspect: biological process
Evidence codes: IEA electronic annotation

The process in which the migration of an axon growth cone of a sensory neuron is directed to a specific target site in response to a combination of attractive and repulsive cues. A sensory neuron is an afferent neuron conveying sensory impulses.

Genes annotated directly (1):
- NRP2 (neuropilin 2): involved in, IEA

Identifier: GO:0097374
Parent terms: is a axon guidance
